# Ovarian Neoplasms

Organism: Homo sapiens
Source: miEAA, HMDD precursor

microRNAs (214):
hsa-let-7a-1, hsa-let-7a-2, hsa-let-7a-3, hsa-let-7a-5p, hsa-let-7b, hsa-let-7c, hsa-let-7d, hsa-let-7e, hsa-let-7f-1, hsa-let-7f-2, hsa-let-7f-5p, hsa-let-7g, hsa-let-7i, hsa-mir-1-1, hsa-mir-100, hsa-mir-101-1, hsa-mir-101-2, hsa-mir-103a-2, hsa-mir-106a, hsa-mir-106b, hsa-mir-107, hsa-mir-10b, hsa-mir-1181, hsa-mir-1202, hsa-mir-1207,
hsa-mir-1258, hsa-mir-125a, hsa-mir-125b-1, hsa-mir-125b-2, hsa-mir-126, hsa-mir-1265, hsa-mir-127, hsa-mir-1271, hsa-mir-128-1, hsa-mir-128-2, hsa-mir-1281, hsa-mir-129-2, hsa-mir-1299, hsa-mir-1307, hsa-mir-130a, hsa-mir-130b, hsa-mir-132, hsa-mir-133a-1, hsa-mir-133a-2, hsa-mir-133b, hsa-mir-134, hsa-mir-135b, hsa-mir-136, hsa-mir-137, hsa-mir-138-1,
hsa-mir-138-2, hsa-mir-139, hsa-mir-140, hsa-mir-141, hsa-mir-142, hsa-mir-143, hsa-mir-145, hsa-mir-146a, hsa-mir-146b, hsa-mir-148a, hsa-mir-148b, hsa-mir-149, hsa-mir-150, hsa-mir-151a, hsa-mir-152, hsa-mir-153-2, hsa-mir-155, hsa-mir-15b, hsa-mir-16-1, hsa-mir-16-2, hsa-mir-17, hsa-mir-181a-2, hsa-mir-181d, hsa-mir-182, hsa-mir-183,
hsa-mir-184, hsa-mir-185, hsa-mir-186, hsa-mir-187, hsa-mir-18a, hsa-mir-191, hsa-mir-192, hsa-mir-193a, hsa-mir-193b, hsa-mir-194-1, hsa-mir-194-2, hsa-mir-195, hsa-mir-196a-1, hsa-mir-196b, hsa-mir-197, hsa-mir-199a-1, hsa-mir-199a-2, hsa-mir-199b, hsa-mir-19a, hsa-mir-19b-1, hsa-mir-200a, hsa-mir-200b, hsa-mir-200c, hsa-mir-203a, hsa-mir-203b,
hsa-mir-205, hsa-mir-206, hsa-mir-20a, hsa-mir-20b, hsa-mir-21, hsa-mir-210, hsa-mir-212, hsa-mir-214, hsa-mir-215, hsa-mir-218-1, hsa-mir-219a-1, hsa-mir-22, hsa-mir-221, hsa-mir-222, hsa-mir-223, hsa-mir-224, hsa-mir-23a, hsa-mir-23b, hsa-mir-25, hsa-mir-27a, hsa-mir-27b, hsa-mir-296, hsa-mir-29a, hsa-mir-29b-1, hsa-mir-29b-2,
hsa-mir-29c, hsa-mir-300, hsa-mir-302a, hsa-mir-302b, hsa-mir-302c, hsa-mir-302d, hsa-mir-30a, hsa-mir-30b, hsa-mir-30c-1, hsa-mir-30c-2, hsa-mir-30d, hsa-mir-30e, hsa-mir-31, hsa-mir-320a, hsa-mir-330, hsa-mir-335, hsa-mir-338, hsa-mir-339, hsa-mir-33b, hsa-mir-34a, hsa-mir-34b, hsa-mir-34c, hsa-mir-363, hsa-mir-367, hsa-mir-370,
hsa-mir-373, hsa-mir-374b, hsa-mir-375, hsa-mir-376a-1, hsa-mir-376c, hsa-mir-378a, hsa-mir-381, hsa-mir-382, hsa-mir-383, hsa-mir-409, hsa-mir-411, hsa-mir-429, hsa-mir-432, hsa-mir-433, hsa-mir-448, hsa-mir-449a, hsa-mir-449b, hsa-mir-451a, hsa-mir-454, hsa-mir-485, hsa-mir-486-1, hsa-mir-488, hsa-mir-489, hsa-mir-490, hsa-mir-494,
hsa-mir-497, hsa-mir-498, hsa-mir-499a, hsa-mir-502, hsa-mir-506, hsa-mir-509-1, hsa-mir-516a-1, hsa-mir-516a-2, hsa-mir-517a, hsa-mir-532, hsa-mir-542, hsa-mir-545, hsa-mir-548c, hsa-mir-591, hsa-mir-622, hsa-mir-625, hsa-mir-629, hsa-mir-630, hsa-mir-634, hsa-mir-642a, hsa-mir-647, hsa-mir-663a, hsa-mir-665, hsa-mir-708, hsa-mir-718,
hsa-mir-744, hsa-mir-873, hsa-mir-874, hsa-mir-9-1, hsa-mir-92a-1, hsa-mir-92a-2, hsa-mir-92b, hsa-mir-93, hsa-mir-933, hsa-mir-940, hsa-mir-96, hsa-mir-98, hsa-mir-99a, hsa-mir-99b
